positive regulation of axon extension
Drosophila melanogaster, Gene Ontology annotations

Any process that activates or increases the frequency, rate or extent of axon extension.

Identifier: GO:0045773
Synonyms: up regulation of axon extension; up-regulation of axon extension; upregulation of axon extension
Parent terms: is a positive regulation of cell growth; is a regulation of axon extension; is a positive regulation of developmental growth; is a positive regulation of axonogenesis
Regulates: positively regulates axon extension
Child terms with annotated genes: positive regulation of axon extension involved in regeneration (4); positive regulation of axon extension involved in axon guidance (2)
Aspect: biological process
Evidence codes: IEA electronic annotation; IGI genetic interaction; IMP mutant phenotype

Genes annotated directly (9):
- dsh (dishevelled): involved in, IGI with DAAM PMID:26180192
- fz (frizzled): involved in, IGI with DAAM PMID:26180192
- pk (prickle): involved in, IGI with DAAM PMID:26180192
- Rac1 (Rac1): involved in, IGI with DAAM PMID:26180192
- shot (short stop): involved in, IMP PMID:19571116
- spas (spastin): involved in, IEA
- stan (starry night): involved in, IGI with DAAM PMID:26180192
- Vang (Van Gogh): involved in, IGI with DAAM PMID:26180192
- Wnt5 (Wnt oncogene analog 5): involved in, IGI with DAAM PMID:26180192

Further genes annotated to more specific terms (5):
spict, atl, chic, Seipin, Hr51
